Organism: Drosophila melanogaster
Source: Alliance of Genome Resources disease annotations
Evidence codes: IEA electronic annotation

Associated genes (1):
- Rx (Retinal Homeobox): implicated via orthology, IEA based on RAX2 (Hsa)

Disease: retinitis pigmentosa 95
A retinitis pigmentosa characterized by pale optic discs, attenuation of retinal vessels, and atrophy of the retinal pigment epithelium with bone-spicule pigmentation that has material basis in homozygous or compound heterozygous mutation in the RAX2 gene on chromosome 19p13.
Identifier: DOID:0061112
Synonyms: RP95
Parent terms: is a autosomal recessive disease; is a retinitis pigmentosa
